cardiofaciocutaneous syndrome
Saccharomyces cerevisiae S288C, Alliance of Genome Resources disease annotations

A RASopathy characterized by unusually sparse, brittle, curly hair, macrocephaly, a prominent forehead and bi-temporal narrowing, intellectual disability, failure to thrive, congenital heart defects, short stature and skin abnormalities, and has material basis in mutation in the BRAF, MAP2K1, MAP2kK2 and KRAS genes.

Identifier: DOID:0060233
Synonyms: cardio-facial-cutaneous syndrome; cardio-facio-cutaneous syndrome; CFCS; CFC syndrome
Parent terms: is a monogenic disease; is a RASopathy; is a congenital heart disease; is a ectodermal dysplasia; is a Failure to Thrive; is a Facies
Child terms with annotated genes: cardiofaciocutaneous syndrome 3 (2); cardiofaciocutaneous syndrome 4 (2)
Evidence codes: IEA electronic annotation

Associated genes (1):
- STE7 (mitogen-activated protein kinase kinase STE7): implicated via orthology, IEA based on Map2k1 (Mmu)

Further genes annotated to more specific terms (1):
- PBS2 (mitogen-activated protein kinase kinase PBS2)
